ES6
Homo sapiens, Harmonizome dataset COSMIC Cell Line Gene Mutation Profiles

Set type: cell line
Association: gene-cell line associations by mutation of gene in cell line
Measurement: gene mutation by data aggregation

Genes (287):
ABAT, ACVRL1, ADAMTSL2, ADGRG3, AGAP2, AHR, AIM2, ALDH18A1, ANK3, ANKFY1, ANKRD36C, ANKRD55, ARFGEF3, ARG1, ARHGAP18, ARHGAP21, ARHGAP26, ARIH2, ARSI, ATG2B, ATP6V1G3, BAP1, BDP1, BIK, BIRC6,
BMP2K, BORCS5, BSN, CADPS2, CALHM2, CAMTA1, CASP1, CASQ2, CATSPER4, CBFA2T3, CBR1, CCDC158, CCDC25, CCNJ, CCNL2, CD22, CD80, CDC27, CDH23, CDT1, CHD1, CHD2, CHRFAM7A, CHRNA2, CLCN2,
CNTN1, COG3, COL5A3, CORO1B, CPM, CPQ, CPS1, CSF3R, CSMD3, CSRNP3, CYP1A1, CYP4A11, DCAF10, DDR2, DENND2A, DHX29, DNAH14, DNAJC17, DPP6, DRC7, DST, DYRK1A, E2F3, EEA1, EFCAB14,
EFS, EIF3C, FAM13B, FASTKD1, FAT2, FBLN2, FBP1, FCHSD2, FEM1A, FERD3L, FHDC1, FLG, FLJ45831, FLRT1, FOXO4, FSD1L, FSIP2, FYB1, GABRB2, GALNT8, GFAP, GLI1, GPT2, HABP2, HEG1,
HERC1, HERC2, HMCN1, HPCAL4, HS6ST1, HTR1A, IKZF2, IL17RC, IRGQ, ITGA1, JMY, KCNB1, KCNQ4, KCTD4, KIAA0825, KIF15, KIRREL1, KITLG, KLHDC7A, KLHL41, KLHL6, KNDC1, KRTAP10-2, LCT, LILRB5,
LIPK, LOXHD1, LRP1, LRRC23, LRRC49, LRRC63, MAP2, MDN1, MERTK, MINK1, MKRN3, MLH1, MLLT3, MME, MMP2, MND1, MROH2A, MTERF2, MTOR, MUC12, MUC6, MYH1, MYH7B, MYO1F, NANOS2,
NASP, NCOR1, NEDD4, NEUROD6, NLRP8, NPEPL1, NPY4R, NSD1, OPA1, OR10J1, OR1D5, OR2T4, OR6K6, OVOL3, PAPPA2, PARL, PCDHGA12, PCDHGA9, PCNT, PDE1A, PDZRN4, PEX13, PGM3, PHACTR4, PHF14,
PIK3C2B, PILRB, PKD1L3, PLS1, PLXNA4, PLXNB1, PLXNB3, POTED, PPFIBP1, PPHLN1, PRMT8, PRP4K, PRPF6, PRPSAP1, PRUNE2, PSMB11, PSMF1, PTH2R, PTK2, PTPRU, PTTG2, PUS10, RAB1B, RANBP3, RASA4,
RASSF5, RBM47, REV1, RGL3, RHBDD3, RIF1, RIMS2, RIMS3, ROR2, RPF1, RPL14, SAP25, SCRN2, SCRT1, SF1, SFRP4, SH2D7, SH3PXD2B, SKA3, SLC22A12, SLC26A6, SLC4A2, SLC9C1, SON, SPEG,
SPRR1A, SRRM1, ST8SIA1, STAG2, STIMATE, STXBP2, STYXL2, SULT1C4, SUPT6H, SV2B, SV2C, SYNE1, TBC1D30, TCF7L2, TGOLN2, THAP7, TMC8, TMEM204, TMEM232, TMEM44, TMEM86A, TMPRSS9, TMTC4, TNFRSF9, TOGARAM2,
TOP1, TP53, TRIM32, TROAP, TRPC4, TTBK1, TTC12, TTC14, TTN, TXK, UBC, UGT2A1, UGT2B7, UPF2, UROC1, USP32, VDR, VSIG10, WDR54, WDR62, WFS1, WWP2, XIRP2, ZBTB6, ZC2HC1A,
ZFYVE1, ZFYVE26, ZNF285, ZNF384, ZNF513, ZNF518A, ZNF574, ZNF608, ZNF69, ZNF700, ZNF729, ZNF804B
